Organism: Xenopus laevis
Source: Alliance of Genome Resources disease annotations
Evidence codes: IEA electronic annotation

Associated genes (1):
- ift140.L (intraflagellar transport 140 L homeolog): implicated via orthology, IEA based on IFT140 (Hsa)

Disease: short-rib thoracic dysplasia 9 with or without polydactyly
An asphyxiating thoracic dystrophy that has material basis in homozygous or compound heterozygous mutation in the IFT140 gene on chromosome 16p13.
Identifier: DOID:0110097
Synonyms: conorenal dysplasia; conorenal syndrome; Mainzer-Saldino chondrodysplasia; Mainzer-Saldino disease; Mainzer-Saldino syndrome; MZSDS
Parent terms: is a asphyxiating thoracic dystrophy; is a autosomal recessive disease; is a cerebellar ataxia; is a retinitis pigmentosa
